microRNA set: SORBS2
Species: Homo sapiens
Database: miEAA, miRTarBase mature

microRNAs (14):
- hsa-miR-1226-3p
- hsa-miR-129-5p
- hsa-miR-139-3p
- hsa-miR-3152-5p
- hsa-miR-335-5p
- hsa-miR-3671
- hsa-miR-3690
- hsa-miR-372-5p
- hsa-miR-4254
- hsa-miR-4774-3p
- hsa-miR-660-3p
- hsa-miR-6791-3p
- hsa-miR-6829-3p
- hsa-miR-6836-3p
